episodic kinesigenic dyskinesia 1
Homo sapiens, DISEASES (Jensen lab), knowledge channel; confidence from 1 to 5

A dystonia characterized by recurrent brief involuntary hyperkinesias triggered by sudden movements that has material basis in autosomal dominant inheritance of heterozygous mutation in the proline-rich transmembrane protein 2 gene (PRRT2) on chromosome 16p11.

Identifier: DOID:0090053
Synonyms: dystonia 10; DYT10; EKD1; Familial Paroxysmal Dystonia; Familial Paroxysmal Kinesigenic Dyskinesia; Paroxysmal kinesigenic choreoathetosis
Parent terms: is a autosomal dominant disease; is a Episodic Kinesigenic Dyskinesia

Genes annotated directly: confidence 5, MedlinePlus (6):
CHRNA4, DEPDC5, KCNA1, PNKD, PRRT2, SLC2A1
